# hsa-miR-937

Organism: Homo sapiens
Source: Enrichr library TargetScan microRNA 2017
Set type: predicted targets of a microRNA
Resource: http://www.targetscan.org/

Genes (151):
AAK1, ADRA1B, ADRB1, AGAP2, AMH, ANKRD33B, ARFGAP1, ARHGEF17, ATP6V0C, BLK, BTBD9, C2CD2, C2CD4C, C4orf36, C8orf82, CACNA1C, CAMK2N2, CAMSAP1, CBFA2T3, CCRL2, CDH23, CKAP4, CLCN7, CLMN, CLYBL,
CRMP1, CTIF, CYP2A7, CYTH2, CYTH3, DHDDS, DIO3, DIRAS1, DISP2, DTYMK, EFNA2, FARP2, FOXF1, FOXL2, FOXQ1, FRAT1, FRMD5, FXYD6, FZR1, GDF15, GJD3, GNAT1, GPR107, GPX1, GRAMD4,
GTF2I, H2AX, H2BC15, HABP4, HDAC4, HEPACAM, IGF2R, INAFM1, INO80, INPP5E, IRF4, IRX4, JUND, KCNG1, KCNJ5-AS1, KIF1B, KLF13, LBH, LMNB2, LRRC24, LY6E, MAZ, MC1R, MCF2L, MELTF,
MEX3D, MKI67, MLC1, MMP25, MS4A2, MSC, MVB12A, NACC1, NANOS1, NDUFA10, NEUROD2, NFE2L1, NFYA, NTN1, OPN1MW, OSCAR, PACS2, PALM2AKAP2, PAX2, PECAM1, PFKFB4, PGBDF, PHLDA2, PITX1, PITX3,
PLEKHG4B, PLIN5, PMEPA1, POU3F4, PRDM16, PTCH2, PTGFRN, RASD1, SACK1H, SCRT1, SEC14L2, SESN2, SHISA7, SLC12A5, SLC13A5, SMU1, SNAI3, SNCB, SOX11, SSX3, STC2, STKLD1, SUFU, SYT7, TAFA5,
TET3, TLX3, TMEM178A, TMEM185A, TMEM250, TMEM259, TNFRSF1A, TNPO3, TNRC18, TPGS1, TSHZ1, TSSK1B, TSSK6, TULP1, TXNL4A, UBALD1, UNC13A, USP20, USP40, VAV2, WNT1, YPEL4, ZDHHC3, ZNF182, ZNF43,
ZNF777
